# Fatty Acid Oxidation (GO:0019395)

Organism: Homo sapiens
Source: Enrichr library GO Biological Process 2026
Set type: genes annotated to a Gene Ontology biological process
Resource: http://www.geneontology.org/

Genes (55):
PEX2, HACL1, ADH4, ABCD3, ADH5, HAO2, ECI1, ACADM, ECHDC2, HSD17B10, ACAA1, CROT, PPARGC1A, PPARD, ACAD10, PHYH, HACL2, ALOX12, HADH, ABCD4, ECHS1, SLC25A17, HSD17B4, BDH2, ABCD1,
ADIPOQ, ACAA2, EHHADH, CPT2, ABCD2, ADH7, ADIPOR2, CPT1A, MTLN, ACOX1, MCAT, PEX13, HADHA, CPT1B, HAO1, ECHDC1, AUH, ECI2, SCP2, SLC27A2, ACADS, DECR1, CYP4F3, HADHB, ADIPOR1,
ACSM1, ACAD11, ALOX15, CYP4F2, CYP4V2
